GO term: cysteine-tRNA ligase activity
Species: Sus scrofa
Database: Gene Ontology annotations
Description: Catalysis of the reaction: ATP + L-cysteine + tRNA(Cys) = AMP + diphosphate + L-cysteinyl-tRNA(Cys).
Identifier: GO:0004817
Synonyms: cysteinyl-tRNA synthetase activity
Parent terms: is a aminoacyl-tRNA ligase activity
Aspect: molecular function
Evidence codes: IBA biological aspect of ancestor; IEA electronic annotation

Genes annotated directly (2):
- CARS1 (cysteinyl-tRNA synthetase 1): enables, IEA; IBA
- CARS2 (cysteinyl-tRNA synthetase 2, mitochondrial): enables, IEA
